Organism: Homo sapiens
Source: DSigDB
Evidence: ChEMBL activity

Targets (8):
- NPSR1 (neuropeptide S receptor 1): Potency 10000.0 nM
- RECQL (RecQ like helicase): Potency 31622.8 nM
- CYP3A4 (cytochrome P450 family 3 subfamily A member 4): Potency 12589.3 nM
- TP53 (tumor protein p53): Potency 5011.9 nM; Potency 10000.0 nM
- POLB (DNA polymerase beta): Potency 15848.9 nM
- EHMT2 (euchromatic histone lysine methyltransferase 2): Potency 1778.3 nM
- HBB (hemoglobin subunit beta): Potency 7943.3 nM
- APEX1 (apurinic/apyrimidinic endodeoxyribonuclease 1): Potency 15848.9 nM

Compound: QUINACRINE DIHYDROCHLORIDE
